Transcription factor: FIGLA (folliculogenesis specific bHLH transcription factor)
Species: Homo sapiens
Database: TFLink, small-scale evidence

Targets (2):
- TCF3 (transcription factor 3): inferred by curator [TRRUST]; PMID 29087512, 18499083
- TCF7L1 (transcription factor 7 like 1): inferred by curator [TRRUST]; PMID 29087512, 18499083
